# inorganic diphosphate transport (GO:0030505)

Organism: Homo sapiens
Source: miEAA, GO Annotations indirect mature

microRNAs (32):
hsa-miR-136-5p, hsa-miR-221-5p, hsa-miR-3064-3p, hsa-miR-3156-5p, hsa-miR-3679-3p, hsa-miR-3938, hsa-miR-3974, hsa-miR-4252, hsa-miR-433-5p, hsa-miR-4433a-3p, hsa-miR-4683, hsa-miR-4715-3p, hsa-miR-4738-3p, hsa-miR-4768-3p, hsa-miR-4786-5p, hsa-miR-4793-3p, hsa-miR-4793-5p, hsa-miR-4794, hsa-miR-508-5p, hsa-miR-6502-3p, hsa-miR-6512-3p, hsa-miR-664a-5p, hsa-miR-6716-3p, hsa-miR-6720-5p, hsa-miR-6807-5p,
hsa-miR-6840-5p, hsa-miR-6849-3p, hsa-miR-6888-5p, hsa-miR-7161-3p, hsa-miR-766-3p, hsa-miR-7703, hsa-miR-8073
